Gene set: atherothrombotic
Species: Homo sapiens
Database: Harmonizome dataset GeneRIF Biological Term Annotations
Set type: biological term
Association: gene-biological term associations from literature-supported statements describing functions of genes
Measurement: association by literature curation

Genes (44):
ABCA1, ACE, ADIPOQ, ADM, ALOX15, ALOX15B, ALOX5AP, ARHGEF10, CD40LG, CDKN2B-AS1, CRP, F10, F13A1, F5, F7, FABP1, FABP2, FGB, FUT3, GDF15, GPT, HP, IL1A, IL1B, IL1R1,
IL1RN, LGALS2, LPA, MGP, MTHFR, NAMPT, NOS3, PDE4D, PON2, PTGS1, ROS1, S100A9, SAA1, SERPINE1, SERPINE2, TFPI, TNFSF9, TP53, VKORC1
